Disease: hypertensive retinopathy
Species: Danio rerio
Database: Alliance of Genome Resources disease annotations
Description: Degenerative changes to the RETINA due to HYPERTENSION.
Identifier: DOID:11561
Synonyms: Hypertensive Retinopathies
Parent terms: is a hypertension; is a retinal disease
Evidence codes: IEA electronic annotation

Associated genes (6):
- apcs (amyloid P component, serum): marker via orthology, IEA based on CRP (Hsa)
- crp3 (C-reactive protein 3): marker via orthology, IEA based on CRP (Hsa)
- crp4 (C-reactive protein 4): marker via orthology, IEA based on CRP (Hsa)
- crp5 (c-reactive protein, pentraxin-related 5): marker via orthology, IEA based on CRP (Hsa)
- crp6 (C-reactive protein 6): marker via orthology, IEA based on CRP (Hsa)
- crp7 (C-reactive protein 7): marker via orthology, IEA based on CRP (Hsa)
